GOBP_NEGATIVE_REGULATION_OF_RESPONSE_TO_TUMOR_CELL
Mus musculus, MSigDB 2026.2.Mm, GO biological process

negative regulation of response to tumor cell

Exact source: GO:0002835

Members (19):
Ceacam1, Lao1, Mapk3, Havcr2, Lag3, Ufl1, Usp5, 4930438A08Rik, Tgfb1, Muc4, Klhl22, Fbxo38, Il4i1, Pdcd1, Prkaa1, Cd274, Klre1, Ywhag, Ahr
